# palatal rugae

Organism: Mus musculus
Source: Alliance of Genome Resources curated wild-type expression
Aspect: anatomical structure

Genes expressed here (25):
- Hhip (Hedgehog-interacting protein): (TS23, RNA in situ) PMID:34353359
- Anp32b (acidic nuclear phosphoprotein 32 family member B): (TS21, immunohistochemistry) PMID:14703996
- Homer3 (homer scaffolding protein 3): (TS22, RNA in situ) PMID:32070057; (TS22, immunohistochemistry) PMID:32070057
- Shh (sonic hedgehog signaling molecule): (TS21, RNA in situ) PMID:39831750; (TS21, RNA in situ) PMID:26746790; 12 more
- Wnt6 (WNT family member 6): (TS22, RNA in situ) PMID:31226309
- Tbx1 (T-box 1): (TS22, knock-in reporter) PMID:20816801
- Spry1 (sprouty RTK signaling antagonist 1): (TS22, RNA in situ) PMID:20348033
- Ptch2 (patched 2): (TS23, RNA in situ) PMID:34353359
- Ror2 (receptor tyrosine kinase-like orphan receptor 2): (TS22, RNA in situ) PMID:31226309
- Gli1 (GLI-Kruppel family member GLI1): (TS23, RNA in situ) PMID:31226309; (TS23, RNA in situ) PMID:34353359
- Spry2 (sprouty RTK signaling antagonist 2): (TS22, RNA in situ) PMID:20348033
- Smo (smoothened, frizzled class receptor): (TS22, RNA in situ) PMID:31226309
- Gli3 (GLI-Kruppel family member GLI3): (TS22, RNA in situ) PMID:31226309
- Ano1 (anoctamin 1, calcium activated chloride channel): (TS21, RNA in situ) PMID:19059364
- Rreb1 (ras responsive element binding protein 1): (TS22, RNA in situ) PMID:34897389
- Mir200b (microRNA 200b): (TS22, RNA in situ) PMID:22261924; (TS21, RNA in situ) PMID:22261924
- Mki67 (antigen identified by monoclonal antibody Ki 67): (TS21, immunohistochemistry) PMID:19087265
- Pcna (proliferating cell nuclear antigen): (TS21, immunohistochemistry) PMID:14703996
- Ptch1 (patched 1): (TS23, RNA in situ) PMID:34353359
- Homer1 (homer scaffolding protein 1): (TS22, immunohistochemistry) PMID:32070057; (TS22, RNA in situ) PMID:32070057
- Gli2 (GLI-Kruppel family member GLI2): (TS22, RNA in situ) PMID:31226309
- Sfrp5 (secreted frizzled-related sequence protein 5): (TS22, RNA in situ) PMID:31226309
- Scube3 (signal peptide, CUB domain, EGF-like 3): (TS22, knock-in reporter) PMID:20957652; (TS21, knock-in reporter) PMID:20957652
- Homer2 (homer scaffolding protein 2): (TS22, RNA in situ) PMID:32070057; (TS22, immunohistochemistry) PMID:32070057
- Sult2a1 (sulfotransferase family 2A, dehydroepiandrosterone (DHEA)-preferring, member 1): (TS22, RNA in situ) PMID:30452639

Further genes annotated to more specific terms (25):
Foxf1 Fgfr2 Pitx2 Fgf3 Spry4 Fgfr1 Mapk8 Notch1 Foxf2 Sdc1 Celsr1 Meox2 Ptn Wnt5a Barx1 Bmp4 Shox2 Etv5 Mdk Fgf9 Jag1 Boc Wnt11 E2f1 Fgf10

Identifier: EMAPA:35637
Parent terms: part of palatal shelf; part of secondary palate
Child terms with annotated genes: palatal rugae epithelium (21); palatal rugae mesenchyme (16)
